GO term: membrane raft polarization
Species: Mus musculus
Database: Gene Ontology annotations
Description: The clustering and aggregation of a membrane into domains. This serves as a mechanism to compartmentalize cellular activities and to establish cell polarity.
Identifier: GO:0001766
Synonyms: lipid raft polarization; membrane polarization
Parent terms: is a membrane raft distribution
Aspect: biological process
Evidence codes: IMP mutant phenotype

Genes annotated directly (1):
- Dock2 (dedicator of cyto-kinesis 2): acts upstream of or within, IMP PMID:12871644
